Phenotype: Dagger-shaped pulp calcifications
Species: Homo sapiens
Database: Human Phenotype Ontology gene annotations
Description: Dagger-shaped calcifications in the dental pulp.
Identifier: HP:0006302
Synonyms: Dagger shaped pulp denticles; Dagger shaped pulp stones
Parent terms: is a Pulp calcification

Genes with this phenotype in their diseases (1):
- FAM20A (FAM20A golgi associated secretory pathway pseudokinase): amelogenesis imperfecta type 1G (OMIM:204690)
